# DNA damage checkpoint

Organism: Danio rerio
Source: FishEnrichr library Phenotype GeneRIF Predicted zscore
Set type: genes predicted for the term from their co-expression with genes already linked to it

Genes (111):
- kif11 (kinesin family member 11)
- aurkb (aurora kinase B)
- cnot8 (CCR4-NOT transcription complex, subunit 8)
- cdh1 (cadherin 1, type 1, E-cadherin (epithelial))
- prim1 (DNA primase subunit 1)
- myh9a (myosin, heavy chain 9a, non-muscle)
- tbx16 (T-box transcription factor 16)
- ncaph (non-SMC condensin I complex, subunit H)
- brca2 (BRCA2 DNA repair associated)
- znf574 (zinc finger protein 574)
- ezh2 (enhancer of zeste 2 polycomb repressive complex 2 subunit)
- vangl2 (VANGL planar cell polarity protein 2)
- cdt1 (chromatin licensing and DNA replication factor 1)
- rrm2 (ribonucleotide reductase M2 polypeptide)
- fzd7b (frizzled class receptor 7b)
- aurka (aurora kinase A)
- cnp (2',3'-cyclic nucleotide 3' phosphodiesterase)
- slc25a25a (solute carrier family 25 member 25a)
- sox19b (SRY-box transcription factor 19b)
- elavl1a (ELAV like RNA binding protein 1a)
- bmb (brambleberry)
- snai1a (snail family zinc finger 1a)
- arf1 (ARF GTPase 1)
- mylipa (myosin regulatory light chain interacting protein a)
- pwp2h (PWP2 small subunit processome component)
- ddx39ab (DExD-box helicase 39Ab)
- fbl (fibrillarin rRNA 2'-O-methyltransferase)
- ssrp1a (structure specific recognition protein 1a)
- nucleolin (nucleolin multifunctional protein)
- mtrex (Mtr4 exosome RNA helicase)
- esco2 (establishment of sister chromatid cohesion N-acetyltransferase 2)
- nanog (nanog homeobox)
- rbmx (RNA binding motif protein X-linked)
- ror2 (receptor tyrosine kinase-like orphan receptor 2)
- caprin2 (caprin family member 2)
- sall4 (spalt-like transcription factor 4)
- dtl (denticleless E3 ubiquitin protein ligase adapter)
- aspm (assembly factor for spindle microtubules)
- gspt1l (G1 to S phase transition 1, like)
- tdgf1 (teratocarcinoma-derived growth factor 1)
- dvl2 (dishevelled segment polarity protein 2)
- bmp15 (bone morphogenetic protein 15)
- dkc1 (dyskerin pseudouridine synthase 1)
- smo (smoothened, frizzled class receptor)
- metap2b (methionyl aminopeptidase 2b)
- pnn (pinin, desmosome associated protein)
- cdc6 (cell division cycle 6 homolog (S. cerevisiae))
- axin1 (axin 1)
- dnmt1 (DNA methyltransferase 1)
- pou5f3 (POU domain, class 5, transcription factor 3)
- sae1 (SUMO1 activating enzyme subunit 1)
- sox11b (SRY-box transcription factor 11b)
- sass6 (SAS-6 centriolar assembly protein)
- rarab (retinoic acid receptor, alpha b)
- wnt8a (wingless-type MMTV integration site family, member 8a)
- ncapd2 (non-SMC condensin I complex, subunit D2)
- smarca4a (SWI/SNF related BAF chromatin remodeling complex subunit ATPase 4a)
- smyd5 (SMYD family member 5)
- fgfr1a (fibroblast growth factor receptor 1a)
- rac1a (Rac family small GTPase 1a)
- nusap1 (nucleolar and spindle associated protein 1)
- pard6gb (par-6 family cell polarity regulator gamma b)
- irag2 (inositol 1,4,5-triphosphate receptor associated 2)
- cyp11a1.1 (cytochrome P450 family 11 subfamily A member 1, tandem duplicate 1)
- ctnna1 (catenin alpha 1)
- ddx27 (DEAD-box helicase 27)
- ttk (ttk protein kinase)
- nus1 (NUS1 dehydrodolichyl diphosphate synthase subunit)
- flii (FLII actin remodeling protein)
- ruvbl2 (RuvB-like AAA ATPase 2)
- ccnd1 (cyclin D1)
- apela (apelin receptor early endogenous ligand)
- foxi1 (forkhead box i1)
- tmprss4a (transmembrane serine protease 4a)
- chd7 (chromodomain helicase DNA binding protein 7)
- rbpja (recombination signal binding protein for immunoglobulin kappa J region a)
- slc43a1a (solute carrier family 43 member 1a)
- buc (bucky ball)
- tnpo2a (transportin 2a)
- wdr43 (WD repeat domain 43)
- cdk2 (cyclin dependent kinase 2)
- hells (helicase, lymphoid specific)
- ca15b (carbonic anhydrase 15b)
- rab8a (RAB8A, member RAS oncogene family)
- cdc25b (cell division cycle 25B)
- mkks (MKKS centrosomal shuttling protein)
- racgap1 (Rac GTPase activating protein 1)
- jmjd6 (jumonji domain containing 6, arginine demethylase and lysine hydroxylase)
- mid1ip1l (MID1 interacting protein 1, like)
- ajuba (ajuba LIM protein)
- hcfc1a (host cell factor C1a)
- kri1 (KRI1 homolog)
- top2a (DNA topoisomerase II alpha)
- unga (uracil DNA glycosylase a)
- snu13b (SNU13 homolog, small nuclear ribonucleoprotein b (U4/U6.U5))
- ninl (ninein-like)
- epcam (epithelial cell adhesion molecule)
- ctcf (CCCTC-binding factor (zinc finger protein))
- plk1 (polo-like kinase 1 (Drosophila))
- heatr1 (HEAT repeat containing 1)
- bms1 (BMS1 ribosome biogenesis factor)
- hmmr (hyaluronan mediated motility receptor)
- gdf3 (growth differentiation factor 3)
- itpr3 (inositol 1,4,5-trisphosphate receptor, type 3)
- uhrf1 (ubiquitin-like with PHD and ring finger domains 1)
- pak4 (p21 protein (Cdc42/Rac)-activated kinase 4)
- nipblb (NIPBL cohesin loading factor b)
- selenoh (selenoprotein H)
- lnx2b (ligand of numb-protein X 2b)
- prmt6 (protein arginine methyltransferase 6)
- hdac1 (histone deacetylase 1)
